# Carcinoma, Squamous Cell

Organism: Homo sapiens
Source: Harmonizome dataset HuGE Navigator Gene-Phenotype Associations
Set type: phenotype
Association: gene-phenotype associations by automated GWAS curation
Measurement: genetic association by text-mining

Genes (712):
ABCA4, ABCB1, ABCC4, ABCG2, ABL1, ABO, ACE, ACYP2, ADAM29, ADGRL2, ADH1A, ADH1B, ADH1C, ADH4, ADH7, ADIPOQ, AFP, AGO1, AGO2, AGT, AHR, AKT1, AKT2, ALDH2, ALK,
ALOX12, APC, APEX1, AR, ARHGEF10L, ARL6IP5, ASH1L, ASIP, ATM, ATP1B2, ATRN, AURKA, AXIN1, AXIN2, B3GNT3, BAG6, BAX, BBC3, BCCIP, BCL2, BCL6, BHMT, BIRC5, BIRC6, BPIFA1,
BRAF, BRCA1, BRCA2, CA11, CAMK4, CAMKK1, CASP1, CASP3, CASP8, CAT, CBFB, CBS, CCL2, CCND1, CCNH, CCR2, CCR5, CD226, CD28, CD44, CD74, CD83, CDC25C, CDH1, CDK6,
CDK8, CDKN1A, CDKN1B, CDKN2A, CDKN2B, CDKN2D, CEBPA, CFAP57, CFTR, CHEK2, CHFR, CHRNA3, CHRNA5, CHRNA9, CHRNB3, CHRNB4, CHRNE, CLK2, CLOCK, CLPTM1L, CMPK1, CNTNAP2, COL11A1, COL18A1, COL4A1,
COMT, CPB2, CRNN, CRP, CSF2, CSF2RB, CSTA, CTLA4, CTNNA2, CTNNA3, CTNNB1, CTSB, CTTN, CXCL12, CXCL8, CXCR2, CXCR4, CYP11A1, CYP17A1, CYP19A1, CYP1A1, CYP1A2, CYP1B1, CYP24A1, CYP26B1,
CYP27B1, CYP2A13, CYP2A6, CYP2B6, CYP2C19, CYP2C9, CYP2D6, CYP2E1, CYP3A4, CYP3A5, CYP3A7, DCC, DCK, DDX20, DELEC1, DGCR8, DICER1, DLC1, DNAH1, DNAH8, DNMT3B, DROSHA, DTL, E2F1, E2F2,
EBLN2, EDN1, EDRF1, EEF1A2, EGF, EGFR, EIF3A, ELF3, ENAH, ENO1, EP300, EPG5, EPHB1, EPHX1, ERBB2, ERBB3, ERBB4, ERCC1, ERCC2, ERCC3, ERCC4, ERCC5, ERCC6, EXO1, EXOC2,
EZH2, F12, F13A1, F2, F5, FADS1, FAM3B, FANCE, FAS, FASLG, FAT1, FAT2, FBLN2, FBXW7, FCGR2A, FCGR3A, FEN1, FGF10, FGF12, FGF3, FGF4, FGFR1, FGFR2, FGFR3, FGFR4,
FHIT, FLACC1, FN1, FOS, FOXE1, FOXL2, FPGS, FUT2, FUT3, FUT6, FYN, GABPA, GALNT13, GBE1, GCLC, GEMIN4, GGH, GHR, GHRL, GLI2, GNAI3, GNAS, GNB3, GP1BA, GPC1,
GPR158, GPX1, GPX2, GPX4, GRIK2, GRIN3A, GSK3B, GSTA1, GSTA2, GSTA4, GSTM1, GSTM3, GSTM4, GSTM5, GSTO1, GSTO2, GSTP1, GSTT1, GSTT2B, GTF2H3, HAL, HAVCR2, HDAC9, HELQ, HERC2,
HIF1A, HLA-A, HLA-B, HLA-C, HLA-DPB1, HLA-DQA1, HLA-DQB1, HLA-DRA, HLA-DRB1, HLA-G, HMOX1, HORMAD2, HOTAIR, HP, HRAS, HSPB1, HYAL2, HYAL3, HYKK, ICAM1, ICOS, IFNG, IGF1, IGF1R, IGF2,
IGF2R, IGFBP3, IGFBP5, IGFBP7, IL10, IL10RA, IL10RB, IL12A, IL12B, IL12RB1, IL12RB2, IL13, IL13RA1, IL13RA2, IL17A, IL18, IL1A, IL1B, IL1RN, IL2, IL22, IL23R, IL3, IL37, IL4,
IL4R, IL6, IL6R, IL7R, IL9, INHBC, INPP4B, INSIG2, IRAK3, IRF4, IRF6, IRS1, ITCH, ITGA3, ITGAV, ITGB1, ITGB3, ITGB5, ITPKC, JAK1, JAK2, JUN, KCNH1, KCNK2, KDM4C,
KDR, KEAP1, KIR2DL1, KIR2DL3, KIR3DL1, KLF14, KMT2C, KMT2D, KRAS, KRT5, KRT81, LEP, LEPR, LIF, LIG1, LIG3, LIG4, LIMD1, LOX, LRFN2, LTA, LZTS1, MAP2K1, MAP2K4, MAPK1,
MAPK8, MAPKAP1, MBD4, MBL2, MC1R, MCL1, MDM2, MDM4, MET, MGMT, MIR100, MIR124-1, MIR125A, MIR1468, MIR146A, MIR149, MIR196A1, MIR196A2, MIR219A1, MIR26A1, MIR27A, MIR30A, MIR30C1, MIR34B, MIR34C,
MIR373, MIR423, MIR492, MIR499A, MIR499B, MIR604, MIR608, MIR631, MKI67, MLH1, MLH3, MLST8, MME, MMP1, MMP12, MMP13, MMP14, MMP2, MMP3, MMP7, MMP8, MMP9, MMS19, MNAT1, MPG,
MPO, MRC2, MRE11, MS4A3, MSH2, MSH3, MSH5, MT1A, MTCL1, MTHFD1, MTHFR, MTMR3, MTOR, MTR, MTRR, MUC1, MUCL3, MUS81, MUTYH, MVP, MYC, MYCL, MYD88, MYH2, MYH3,
NAA25, NAT1, NAT2, NBN, NCAM1, NEIL1, NEIL2, NFE2L2, NFKB1, NFKBIA, NHEJ1, NME2, NOS3, NOTCH1, NOXA1, NQO1, NQO2, NR1H4, NR3C1, NRAS, NRP1, NTRK2, NUDT1, OCA2, OGG1,
OPRM1, PACSIN1, PADI4, PADI6, PAK1, PAK4, PALM2AKAP2, PARP1, PDCD1, PDCD6, PDE1C, PDE4D, PDGFB, PGLYRP2, PHF2, PHKB, PIK3C2A, PIK3C3, PIK3CA, PIK3CB, PIK3CD, PIK3R1, PIK3R3, PIN1, PIWIL1,
PKP4, PLA2G2A, PLA2G5, PLAU, PLAUR, PLCB1, PLCE1, PLCG2, PLCH1, PMS1, POLB, POLE, POLG2, POLI, POLK, POLN, POLQ, POLR2B, POLR2H, POMC, PON1, POPDC3, PPARA, PPARG, PPIP5K1,
PPP2CA, PPP2R1A, PPP2R1B, PPP2R2A, PPP2R2B, PPP2R5C, PPP2R5E, PRDX1, PRDX2, PRDX6, PRKAA1, PRKDC, PRLR, PROM1, PROZ, PRRC2A, PSCA, PSD3, PSMD6, PSMD9, PTCH1, PTEN, PTGS2, PTK2, PTP4A3,
PTPA, PTPN13, PTPRJ, PTPRS, PWAR1, PXN, QTMAN, RAB27A, RAB37, RAB4B, RAD18, RAD50, RAD51, RAD51C, RAD52, RAD54B, RAD54L, RAN, RAP1A, RASA1, RASGRP3, RASSF1, RASSF3, RB1, RCC2,
REV1, REV3L, RFC1, RGS1, RGS10, RGS11, RGS12, RGS13, RGS14, RGS16, RGS18, RGS2, RGS20, RGS22, RGS3, RGS4, RGS5, RGS7, RGS8, RGS9, RHOU, RICTOR, RNASE3, RNASEL, RNF139,
RNF2, RPA1, RPA3, RPS6KB2, RPTOR, RRM1, RTN4, RUBCNL, RUNX1, RXRA, RXRG, RYBP, S100A1, S100A3, SAXO5, SEM1, SERPINA1, SERPINE1, SFTPA1, SFTPB, SGCD, SHBG, SHMT1, SHQ1, SIPA1,
SIRT1, SKP2, SLC11A1, SLC17A8, SLC19A1, SLC23A2, SLC24A4, SLC24A5, SLC25A26, SLC29A2, SLC2A1, SLC39A6, SLC45A2, SLC52A3, SLC6A18, SLC6A3, SLC6A4, SLC9A9, SMAD4, SMAD6, SMARCA2, SMC1B, SMUG1, SMYD3, SOD1,
SOD2, SPINK7, SPP1, SSPN, STING1, STK11, SULF1, SULT1A1, SULT2B1, SYK, SYNE1, TALDO1, TARBP2, TC2N, TDG, TERT, TGFB1, TGFBR2, TGM2, THOC7, THRB, TIMP1, TIMP2, TLN1, TLR4,
TLR7, TLR8, TLR9, TMC5, TMF1, TMPRSS11A, TNC, TNF, TNFAIP2, TNFRSF10B, TNFRSF1A, TNFRSF1B, TNFRSF6B, TP53, TP53BP1, TP53I3, TP63, TP73, TRAF6, TRAK2, TRIM27, TRIM29, TRIO, TUSC3, TYMS,
TYR, TYRP1, UBAC2, UBE2E2, UBE2N, UGT1A1, UGT1A10, UGT1A7, UGT1A8, UGT2B4, UNC5CL, VCP, VDR, VEGFA, VHL, VTI1A, WASL, WNT11, WNT3, WNT3A, WNT5A, WNT7A, WNT8A, WNT9B, WWOX,
XDH, XPA, XPC, XPO1, XPO5, XRCC1, XRCC2, XRCC3, XRCC4, XRCC5, XRCC6, ZBTB20
